chemical compound accumulation: decreased (non-proteinogenic amino acid)
Saccharomyces cerevisiae S288C, Saccharomyces Genome Database phenotype annotations

Parent terms: is a chemical compound accumulation: decreased

Genes whose perturbation gives this phenotype (1):
- ADE12 (adenylosuccinate synthase): null, classical genetics, general reduction in the levels of non-proteinogenic amino acids in the null mutant PMID:40331943
